matrilin complex (GO:0120216)
Homo sapiens, miEAA, GO Annotations indirect mature

microRNAs (52):
- hsa-miR-3689c
- hsa-miR-6808-5p
- hsa-miR-329-3p
- hsa-miR-3689b-3p
- hsa-miR-30b-3p
- hsa-miR-450a-1-3p
- hsa-miR-4643
- hsa-miR-6513-5p
- hsa-miR-383-3p
- hsa-miR-6788-5p
- hsa-miR-498-5p
- hsa-miR-30c-2-3p
- hsa-miR-7-2-3p
- hsa-miR-6884-5p
- hsa-miR-4478
- hsa-miR-8064
- hsa-miR-4649-3p
- hsa-miR-887-5p
- hsa-miR-30c-1-3p
- hsa-miR-26b-5p
- hsa-miR-149-3p
- hsa-miR-7-1-3p
- hsa-miR-3913-5p
- hsa-miR-940
- hsa-miR-3122
- hsa-miR-1252-3p
- hsa-miR-1827
- hsa-miR-6893-5p
- hsa-miR-1273h-5p
- hsa-miR-6780a-5p
- hsa-miR-6883-5p
- hsa-miR-7106-5p
- hsa-miR-6722-5p
- hsa-miR-485-5p
- hsa-miR-4789-3p
- hsa-miR-4728-5p
- hsa-miR-7160-5p
- hsa-miR-8485
- hsa-miR-3941
- hsa-miR-665
- hsa-miR-148b-3p
- hsa-miR-3689a-3p
- hsa-miR-603
- hsa-miR-7977
- hsa-miR-6785-5p
- hsa-miR-6799-5p
- hsa-miR-3665
- hsa-miR-6767-3p
- hsa-miR-4736
- hsa-miR-3929
- hsa-miR-362-3p
- hsa-miR-6779-5p
